Scedosporium boydii: curated Gene Ontology annotations
Source: UniProt-GOA
Evidence codes: EXP inferred from experiment

extracellular region (cellular component, GO:0005576)
- Q10721 (Serine proteinase): located in, EXP PMID:8670095
